cellular response to hypoxia
Nakaseomyces glabratus CBS 138, Gene Ontology annotations

Any process that results in a change in state or activity of a cell (in terms of movement, secretion, enzyme production, gene expression, etc.) as a result of a stimulus indicating lowered oxygen tension. Hypoxia, defined as a decline in O2 levels below normoxic levels of 20.8 - 20.95%, results in metabolic adaptation at both the cellular and organismal level.

Identifier: GO:0071456
Synonyms: cellular response to hypoxic stress; cellular response to lowered oxygen tension
Parent terms: is a response to hypoxia; is a cellular response to stress; is a cellular response to decreased oxygen levels
Aspect: biological process
Evidence codes: IEP expression pattern

Genes annotated directly (1):
- HAP1A: acts upstream of or within, IEP PMID:39440948
